Disease: kidney cancer
Species: Rattus norvegicus
Database: Alliance of Genome Resources disease annotations
Description: A urinary system cancer that is located in the kidney.
Identifier: DOID:263
Synonyms: cancer of kidney; cancer of the kidney; kidney cancers; malignant neoplasm of kidney except pelvis; malignant tumour of kidney; renal cancer
Parent terms: is a urinary system cancer; is a Kidney Neoplasms
Child terms with annotated genes: nephroblastoma (59); childhood kidney cancer (3); renal carcinoma (247)
Evidence codes: IEA electronic annotation

Associated genes (13):
- Fgf9 (fibroblast growth factor 9): implicated via orthology, IEA based on FGF9 (Hsa)
- Hras (HRas proto-oncogene, GTPase): implicated via orthology, IEA based on Ras85D (Dme)
- Hrasl1 (HRas proto-oncogene, GTPase like 1): implicated via orthology, IEA based on Ras85D (Dme)
- Kras (KRAS proto-oncogene, GTPase): implicated via orthology, IEA based on Ras85D (Dme)
- Lats1 (large tumor suppressor kinase 1): implicated via orthology, IEA based on wts (Dme)
- Lats2 (large tumor suppressor kinase 2): implicated via orthology, IEA based on wts (Dme)
- Llgl1 (LLGL scribble cell polarity complex component 1): implicated via orthology, IEA based on l(2)gl (Dme)
- Llgl2 (LLGL scribble cell polarity complex component 2): implicated via orthology, IEA based on l(2)gl (Dme)
- Nras (NRAS proto-oncogene, GTPase): implicated via orthology, IEA based on Ras85D (Dme)
- Pole (DNA polymerase epsilon, catalytic subunit): implicated via orthology, IEA based on POL2 (Sce)
- Ppargc1a (PPARG coactivator 1 alpha): marker via orthology, IEA based on PPARGC1A (Hsa)
- Sav1 (salvador family WW domain containing protein 1): implicated via orthology, IEA based on sav (Dme)
- Scrib (scribble planar cell polarity protein): implicated via orthology, IEA based on scrib (Dme)

Further genes annotated to more specific terms (275):
Srsf7, Mmp1, Tsc2, Spink1l, Akt1, Psmb9, Vwf, Dll4, Kdm6b, Abcg3l2, Crp, Mmp12, Serpinf1, Igf1r, Hif1a, Bmp6, Fhit, Srsf2, Ppbp, Alox12, Frs2, Kit, Egln2, Epas1, Mthfr,
Pax2, Adgrb1, Pak4, Pdgfra, Mmp1b, Tfe3, Birc2, Ccne1, Aurka, Smad2, Ager, Sfrp1, Wt1, Insr, Flt1, Fzd7, Ctla4, Jund, Srsf4, Anxa1, Pak1, Mmp3, C4a, Pld2, Atp5mc2l2,
Tnfrsf1a, Abcb1a, Suz12, Lnpep, Cd46, Ang2, Dicer1, Agtr1a, Pdgfb, Fas, Timp2, Pbrm1, Agtr1b, Gata2, Pmepa1, RT1-Db2, Gstm2, Cav1, Pfas, Gstt1, Ogg1, Kcnh1, Cxcr2, Kat8, Bmp7,
Csf1r, Abcb1b, Mtor, Cdkn2a, Bad, Txnip, Rnf139, Slc2a1, Mapk1, Il4r, Tert, Vegfa, Sparc, Nr3c1, Tnfrsf10b, Fgfr1, Erbb4, Junb, Tp53, Ddr1, Vegfc, Havcr1, Gata1, Pdpn, Birc3,
Cad, Map3k8, Tp73, Ca9, Bcl2l1, Plau, Tlr9, Brca2, Ptgs1, Ctnnb1, Ccnd1, Vhl, Tnfrsf1b, Gstm1, Pgf, Kank1, Fgf2, Tnf, Stat3, Akt3, Cdk4, Eng, Amacr, Xrcc1, Letmd1,
Rb1, Cdc14b, Atp5mc2l1, Srsf6, Met, Mir210, Cd46l1, Srsf1, Timd2, Bcl2, Hnf1a, Egfr, Ep300, Prcc, Cyp1a1, Myc, Klk6, RT1-Db1, Manf, Timp4, Mir31, Havcr1l1, F2, Bak1, Pml,
Casp3, Ezh2, Pdgfrb, Mmp9, Rassf1, Atp5po, Wif1, Ackr3, Mmp2, Timp3, Ptgs2, Srsf5, Abcg3, Ltf, Timp1, Six1, Bmi1, Apc, Btg2, Lep, Abcg3l4, Pax6, Atp5pb, Six2, Ccnb1,
Igf2r, Gpc3, Hoxb13, C4b, Wnt11, Terc, Cxcr4, Anxa2, Muc1, Skp2, Ccnd2, St14, Rela, Bmp4, Stat1, Nnmt, Arnt, Bsg, Mgp, Apoc3, Fosl2, Smarcb1, Pcna, Fn1, Lin28a,
Nrp1, Mcph1, Fto, Afp, Slc49a4, Tgfb1, Erbb2, Nme1, Comt, Egln3, Xiap, Kdm4d, Jun, H19, Gsr, Cdk9, Gstp1, Bax, Nf2, Map2k1, Rest, Tek, Il1rn, Top2a, Egln1,
Tfrc, Cxcl12, Pdcd1, Tymp, Ang, Ctnna1, Havcr2, Ghrh, Iscu, Thra, Cdk2, Birc5, Bik, Angpt1, Mok, Pak6, Smarcc1, Mlh1, Ppat, Jup, Ccnd3, Agtr2, Thrb, Flcn, Cd44,
Abcg2, Msh2, Hnf1b, Havcr1l2, Sall1, Cxcr1, Igfbp3, Cdkn1b, Bax-ps2, Fosl1, Stat4, Setd2, Kdm6a, Kdm4c, Dis3l2, Igfbp7, Smad4, Pten, Il2, Atp5mc2, Cdh1, Spink1, Cdkn2b, Pik3r1, Trim28
